nickel cation transmembrane transporter activity
Bos taurus, Gene Ontology annotations

Enables the transfer of nickel (Ni) cations from one side of a membrane to the other.

Identifier: GO:0015099
Parent terms: is a transition metal ion transmembrane transporter activity
Aspect: molecular function
Evidence codes: IBA biological aspect of ancestor

Genes annotated directly (2):
- LOC112441543 (natural resistance-associated macrophage protein 2-like): enables, IBA
- SLC11A2 (solute carrier family 11 member 2): enables, IBA
